Gene list: MP_SHORT_URETER
Species: Mus musculus
Database: MSigDB 2026.2.Mm, Mammalian Phenotype Ontology
Description: reduced length of the tube that conducts the urine from the renal pelvis to the bladder
Exact source: MP:0002990

Members (8):
Dact1, Dlg1, Foxd1, Foxd2, Lzts2, Pdgfra, Robo2, Six1
